# mir-6691

Organism: Gallus gallus
Source: miEAA, miRBase Family precursor

microRNAs (2):
gga-mir-6691-2 gga-mir-6691-1
